# medium-chain fatty acid catabolic process

Organism: Caenorhabditis elegans
Source: Gene Ontology annotations
Aspect: biological process
Evidence codes: IBA biological aspect of ancestor

The chemical reactions and pathways resulting in the breakdown of a medium-chain fatty acid. A medium-chain fatty acid has an aliphatic tail containing 6 to 12 carbons.

Genes annotated directly: involved in, IBA (5):
abhd-3.1, abhd-3.2, acdh-10, acdh-7, acdh-8

Identifier: GO:0051793
Synonyms: medium chain fatty acid catabolic process; medium chain fatty acid catabolism; medium-chain fatty acid breakdown; medium-chain fatty acid catabolism; medium-chain fatty acid degradation
Parent terms: is a fatty acid catabolic process; is a medium-chain fatty acid metabolic process
